abnormal glucose homeostasis
Mus musculus (genes given as human orthologs), Harmonizome dataset MPO Gene-Phenotype Associations

Abnormality of glucose homeostasis. (Human Phenotype Ontology, HP_0011014)

Link: http://www.informatics.jax.org/searches/Phat.cgi?id=MP:0002078
Set type: phenotype
Association: gene-phenotype associations from phenotyping studies of knockout mice
Measurement: association by various assays depending on phenotype

Genes (699):
ABCB11, ABCC8, ABCC9, ABCG1, ABHD5, ACACB, ACADL, ACADM, ACADS, ACADVL, ACE, ACER1, ACOT11, ACOT13, ACSS1, ACTA1, ACTB, ADCY3, ADCYAP1, ADCYAP1R1, ADGRF5, ADIPOQ, ADIPOR1, ADIPOR2, ADORA2B,
ADRA1B, ADRA2A, AFP, AGAP2, AGER, AGL, AGPAT2, AGTR2, AHSG, AK1, AKAP5, AKAP9, AKT1, AKT2, ALMS1, ALX3, ANGPTL2, ANGPTL6, ANKRD26, ANXA1, ANXA7, APOA2, APOC3, APOE, AQP7,
ARPC2, ARRDC3, ARX, ASIP, ATF4, ATG3, ATN1, ATP5F1A, ATP8A1, ATP8A2, ATXN2, AVPR2, AZIN2, BACH2, BAD, BAG3, BBS12, BBS4, BBS5, BCAT2, BCS1L, BDNF, BGLAP, BMAL1, BMP4,
BRD2, BRS3, BSCL2, C3, C5AR2, CABP1, CACNA1A, CACNA1B, CACNA1D, CACNA1E, CADPS2, CALR, CAMKK2, CARTPT, CAV1, CAVIN1, CBL, CBX6, CCDC80, CCL13, CCR2, CD33, CD36, CD38, CDH23,
CDK4, CDKAL1, CDO1, CEACAM1, CEBPA, CEBPB, CELSR1, CEP19, CERS6, CES1, CHD7, CHGB, CHRM3, CHRNA9, CIDEA, CIDEB, CIDEC, CIITA, CINP, CISD2, CKM, CLCN3, CLCN5, CLOCK, CLTRN,
CNOT3, CNR1, COL1A1, COL4A5, COL5A3, CORT, COX4I2, CPAP, CPE, CPT1A, CPT1C, CRBN, CREBBP, CRH, CRHR2, CRTC1, CRTC2, CRTC3, CSF2, CSMD1, CSPG4, CTF1, CTHRC1, CTSB, CTSS,
CTSV, CXADR, CXCL14, CXCR3, CYB561, CYB5R4, CYP11B2, CYP19A1, DBH, DBN1, DDIT3, DDR2, DECR1, DEGS1, DERL2, DGAT1, DGAT2, DNAJC15, DNAJC19, DNAJC3, DNAJC5G, DOK1, DPP4, DUSP1, E2F1,
EDN2, EIF2AK3, EIF2S1, EIF4EBP1, ELMO1, ELMOD1, EMC10, ENTPD5, EPM2A, EPM2AIP1, ERCC1, ERN1, ERO1B, ESR1, ESR2, F10, F2RL1, FABP1, FABP2, FABP3, FABP4, FABP5, FAH, FAM3B, FARSA,
FBXO11, FEM1B, FFAR1, FFAR2, FFAR3, FFAR4, FGF21, FGF23, FGFR2, FGL1, FKBP1B, FNIP1, FOXA1, FOXA2, FOXO1, FOXO3, FSTL1, FSTL3, FTO, G0S2, G6PC1, G6PC2, G6PC3, GAA, GAD2,
GAL, GAST, GATM, GBE1, GCG, GCGR, GCK, GCKR, GDF15, GDF3, GEM, GGA1, GGA2, GGA3, GGT1, GHR, GHRHR, GHRL, GHSR, GIPR, GJB1, GJD2, GLIS3, GLP1R, GLUD1,
GNAO1, GNAS, GNG7, GNMT, GPAM, GPBAR1, GPC3, GPD2, GPER1, GPI, GPR12, GPR21, GPR26, GPR39, GPR68, GPRC6A, GRB10, GRB14, GRM8, GSK3A, GSK3B, GSTA4, GTPBP2, GUCY2C, GYS1,
GYS2, H6PD, HADH, HADHA, HADHB, HDC, HELLS, HERPUD1, HIF1A, HIF1AN, HIPK3, HLTF, HMGA1, HMGB1, HMGN3, HMGN5, HNF1A, HNF4A, HPRT1, HRH1, HRH3, HSD11B1, HTR2C, IAPP, ICA1,
ICAM1, IDE, IFT20, IFT80, IFT88, IGF1, IGFBP3, IGFBP4, IKBKE, IL10, IL10RB, IL1R1, IL4, IL6, IL6ST, ILDR2, INHBA, INPP5K, INPPL1, INS, INSL5, INSR, IP6K1, IRS1, IRS2,
IRS4, ITGB2, ITPRID2, JAK1, JAM3, JUND, KCNA3, KCNB1, KCNJ11, KDM3A, KDM8, KISS1R, KL, KLB, KLF15, KMT2B, KMT5B, KPTN, LCLAT1, LCMT1, LDHA, LDLR, LEP, LEPR, LGALS12,
LIFR, LIN28A, LIPA, LIPE, LMNA, LNPEP, LPIN1, LRP5, LRP6, LRRN3, MACROD2, MAF, MAFA, MAGEL2, MAN2C1, MAP3K1, MAPK13, MAPK14, MAPK8, MAPK8IP1, MAPKAPK2, MAPKBP1, MARK2, MARK3, MARK4,
MBD5, MBOAT4, MC2R, MC3R, MC4R, MCHR1, MECOM, MEN1, MGAM, MGAT2, MGAT4A, MGLL, MGMT, MIB2, MIER1, MIR122, MIR184, MIR375, MIR378A, MLXIPL, MLYCD, MOGAT2, MPG, MRAP2, MRPS5,
MSTN, MTARC2, MTMR3, MYBBP1A, MYD88, MYO7A, NACAD, NAGK, NAMPT, NCOA3, NCOA5, NCOR1, NCOR2, NEIL1, NEUROD1, NEUROG3, NFE2L2, NHLRC1, NKIRAS2, NKX2-2, NKX6-1, NLN, NMNAT1, NMU, NMUR2,
NNT, NOCT, NOS1, NOS2, NOS3, NPBWR1, NPC1L1, NPY1R, NPY2R, NPY5R, NPY6RP, NQO1, NR1H2, NR1H4, NR1I3, NR2C2, NRCAM, NSUN2, NTRK2, NUAK2, OCA2, OMA1, ONECUT1, OPA3, OPRM1,
OSMR, OXCT1, P2RX6, P2RY13, PAM, PANK1, PARG, PARVB, PASK, PAX6, PBX1, PCBD1, PCCA, PCK1, PCSK1, PCSK2, PDCD1LG2, PDE10A, PDE3B, PDK4, PDPK1, PDX1, PDYN, PEDS1, PEX11B,
PFKM, PGR, PHEX, PHF20, PHIP, PHKA1, PHOX2A, PIK3CA, PIK3CB, PIK3R1, PIK3R2, PIP4K2B, PITPNA, PLA2G1B, PLA2G4A, PLAU, PLIN1, PLSCR3, PNLIP, PNPLA2, POLG, POMC, PPARA, PPARD, PPARG,
PPARGC1A, PPARGC1B, PPM1D, PPM1L, PPP1R3A, PPP1R3B, PPP1R3C, PPP3CA, PRADC1, PREX2, PRF1, PRKAA2, PRKAB1, PRKAB2, PRKAG3, PRKAR2B, PRKCD, PRKCI, PRKCQ, PRKDC, PRLH, PRLHR, PRLR, PROX1, PTF1A,
PTGS2, PTHLH, PTP4A3, PTPN1, PTPN11, PTPRN, PTPRN2, PTTG1, PYY, RAPGEF3, RAPGEF4, RARRES2, RASGRF1, RBM4, RBM4B, RCAN2, REG3A, RETN, RETREG3, RGPD1, RGS10, RGS7, RIMS2, RLN3, RMI1,
RNASE10, RNF183, RNF213, RPE65, RPH3AL, RPS6, RPS6KA3, RPS6KB1, RRAGA, RRM2B, RTN2, RUNX3, SAMD4A, SC5D, SCARB2, SCD, SCG5, SCN3A, SCTR, SDC3, SEC16B, SEC23B, SEC61A1, SENP2, SERP1,
SERPINA12, SERPINE1, SERTAD1, SERTAD2, SESN2, SGMS1, SGMS2, SH2B1, SH2B2, SIDT2, SIK3, SIM1, SIRT1, SIRT3, SIRT6, SLC12A1, SLC13A5, SLC16A1, SLC16A2, SLC17A5, SLC19A2, SLC20A2, SLC22A5, SLC25A13, SLC25A4,
SLC27A1, SLC27A5, SLC2A1, SLC2A2, SLC2A4, SLC2A8, SLC30A8, SLC37A4, SLC39A14, SLC5A1, SLC5A10, SLC5A2, SLC6A19, SLC6A6, SLC8A1, SLC9B2, SLX4, SMOC1, SNAP25, SNRPN, SNX5, SOCS2, SOCS3, SOCS7, SOD2,
SORBS1, SOX4, SPNS2, SPP1, SPTB, SQSTM1, SRA1, SST, SSTR5, ST3GAL5, STAT3, STAT4, STEAP3, STEAP4, STK11, STK40, STRA6, STX4, STXBP3, SUCO, SYK, SYTL1, SYTL4, TBC1D1, TBC1D4,
TBKBP1, TBX19, TCF7L2, TCIRG1, TERF2IP, TGFB1, TGM2, THRA, TLR2, TLR3, TLR4, TLR5, TNF, TNFRSF9, TNKS, TRAF3, TREH, TRH, TRHR, TRIB1, TRIP10, TRPC3, TUB, TWIST2, TXNIP,
TYK2, UBE3B, UBR1, UCN3, UCP2, UCP3, UMOD, UNC13A, USH1C, USP22, VDR, VGF, VIPR1, VIPR2, VTCN1, WDTC1, WFS1, WHRN, WRN, WWOX, XPNPEP1, ZBTB20, ZEB1, ZMPSTE24
